Organism: Candida parapsilosis CDC317
Source: Gene Ontology annotations
Aspect: biological process
Evidence codes: IEA electronic annotation

Genes annotated directly (1):
- CPAR2_201100 (uncharacterized protein): acts upstream of or within, IEA

Further genes annotated to more specific terms (2):
TUB4, NUF2

GO term: mitotic spindle elongation
The cell cycle process in which the distance is lengthened between poles of the mitotic spindle. Mitotic spindle elongation begins during mitotic prophase and ends during mitotic anaphase B.
Identifier: GO:0000022
Synonyms: spindle elongation during mitosis
Parent terms: is a spindle elongation; is a mitotic cell cycle process; part of mitotic sister chromatid segregation; part of mitotic spindle organization
Child terms with annotated genes: mitotic spindle midzone assembly (1); mitotic spindle formation (spindle phase one) (1)
